# BAGL

Organism: Caenorhabditis elegans
Source: WormBase anatomy annotations

Neuron, ciliated ending in head, no supporting cells, associated with ILso

Genes expressed here (67):
- nlp-3 (Neuropeptide-Like Protein): WBPaper00004975; WBPaper00056096 | enriched, WBPaper00065841
- nhr-83 (pseudo): WBPaper00003754
- egl-2 (Potassium voltage-gated channel protein eag): WBPaper00003771
- mir-791 (miscRNA): WBPaper00050200
- olrn-1 (G_PROTEIN_RECEP_F1_2 domain-containing protein): WBPaper00031175 | enriched, WBPaper00061340
- Y55D5A.1 (Mediator complex subunit 8): WBPaper00024994 | enriched, WBPaper00061340
- zig-4 (Zwei Ig domain protein zig-4): WBPaper00005064 | enriched, WBPaper00065841
- nhr-6 (Nuclear hormone receptor family member nhr-6): WBPaper00060620 | enriched, WBPaper00061340; WBPaper00065841
- src-1 (Tyrosine protein-kinase src-1): WBPaper00005681
- osm-9 (Ion transport domain-containing protein): WBPaper00060815
- flp-11 (SPLDEEDFAPESPLQ-amide): WBPaper00024197
- ncs-1 (Neuronal calcium sensor 1): WBPaper00004666; WBPaper00050713
- pdl-1 (Phosphodiesterase delta-like protein): WBPaper00046158 | enriched, WBPaper00061340
- csk-1 (Serine-threonine/tyrosine-protein kinase catalytic domain-containing protein;Tyrosine-protein kinase csk-1): WBPaper00005681
- trp-1 (Transient receptor ion channel domain-containing protein;Transient-receptor-potential-like protein): WBPaper00002930
- pmk-3 (Mitogen-activated protein kinase pmk-3;mitogen-activated protein kinase): WBPaper00048436
- lin-41 (Protein lin-41): WBPaper00061922
- oig-8 (Ig-like domain-containing protein): WBPaper00051345 | enriched, WBPaper00065841
- flp-19 (WANQVRF-amide): WBPaper00024197
- npr-4 (G-protein coupled receptors family 1 profile domain-containing protein): uncertain, WBPaper00033064
- mapk-15 (Mitogen-activated protein kinase 15): WBPaper00051560 | enriched, WBPaper00061340; WBPaper00065841
- flp-12 (FMRF-Like Peptide): WBPaper00024197
- glb-5 (Globin domain-containing protein): WBPaper00032998 | enriched, WBPaper00065841
- gcy-33 (Soluble guanylate cyclase gcy-33;guanylate cyclase): WBPaper00031936; WBPaper00002839; WBPaper00033008; 1 more | enriched, WBPaper00061340; WBPaper00065841
- ceh-54 (Homeobox domain-containing protein): WBPaper00060123 | enriched, WBPaper00061340; WBPaper00065841
- srj-24 (Serpentine Receptor, class J): WBPaper00053510; WBPaper00060815
- gcy-31 (Soluble guanylate cyclase gcy-31;guanylate cyclase): WBPaper00033008; WBPaper00040214 | enriched, WBPaper00061340
- srv-32 (G-protein coupled receptors family 1 profile domain-containing protein): WBPaper00053510; WBPaper00060815
- dkf-2 (Serine/threonine-protein kinase dkf-2): WBPaper00035080
- tol-1 (TIR domain-containing protein): WBPaper00048436; WBPaper00060815
- ets-5 (ETS domain-containing protein;ETS domain-containing transcription factor ets-5): WBPaper00040214; WBPaper00050780; WBPaper00056425; 1 more | enriched, WBPaper00061340; WBPaper00065841
- nlp-58 (Neuropeptide-Like Protein): WBPaper00061368 | enriched, WBPaper00061340
- egl-13 (HMG box domain-containing protein;Transcription factor egl-13): WBPaper00042395 | enriched, WBPaper00061340; WBPaper00065841
- ins-1 (Insulin-like peptide INSL5): WBPaper00028757 | enriched, WBPaper00061340; WBPaper00065841
- eat-20 (Abnormal pharyngeal pumping eat-20): WBPaper00003907
- flp-10 (FMRF-Like Peptide): WBPaper00024197 | enriched, WBPaper00061340; WBPaper00065841
- eya-1 (Protein phosphatase eya-1): WBPaper00056425
- srd-4 (G protein-coupled receptor): WBPaper00053510 | enriched, WBPaper00061340; WBPaper00065841
- vab-3 (Paired box protein 6 homolog): WBPaper00056425; WBPaper00060123 | enriched, WBPaper00061340
- eat-4 (Major facilitator superfamily (MFS) profile domain-containing protein;putative vesicular glutamate transporter eat-4): WBPaper00044482; WBPaper00060815 | enriched, WBPaper00065841
- ncx-5 (Sodium/calcium exchanger membrane region domain-containing protein): WBPaper00043925 | enriched, WBPaper00061340
- cah-2 (Putative carbonic anhydrase-like protein 2): WBPaper00038260 | enriched, WBPaper00061340
- frpr-18 (FMRFamide peptide receptor frpr-18): WBPaper00050063 | enriched, WBPaper00065841
- mgl-3 (G-protein coupled receptors family 3 profile domain-containing protein): WBPaper00032082; WBPaper00060815 | enriched, WBPaper00065841
- tax-4 (Cyclic nucleotide-gated channel): WBPaper00002585
- lgc-41 (Ligand-Gated ion Channel): WBPaper00064696 | enriched, WBPaper00061340
- inx-19 (Innexin-19): WBPaper00029404; WBPaper00041675 | enriched, WBPaper00061340
- gcy-9 (Receptor-type guanylate cyclase gcy-9): WBPaper00040214 | enriched, WBPaper00061340; WBPaper00065841
- ceh-23 (Homeobox protein ceh-23): WBPaper00060123 | enriched, WBPaper00065841
- rdl-1 (Rentinal Degeneration 3-Like): WBPaper00053500 | enriched, WBPaper00061340; WBPaper00065841
- glb-34 (Globin domain-containing protein): WBPaper00060620 | enriched, WBPaper00061340; WBPaper00065841
- pef-1 (Serine/threonine-protein phosphatase with EF-hands pef-1): WBPaper00004766 | enriched, WBPaper00065841
- dmd-9 (DM domain-containing protein): WBPaper00064718 | enriched, WBPaper00061340; WBPaper00065841
- tax-2 (Cyclic nucleotide-binding domain-containing protein): WBPaper00002584; WBPaper00060815
- tmc-1 (Transmembrane channel-like protein 1): uncertain, WBPaper00041946
- flp-13 (SPSAVPLIRF-amide): WBPaper00024197; WBPaper00030839; WBPaper00060815 | enriched, WBPaper00061340
- lim-7 (LIM/homeobox protein lim-7): WBPaper00060123 | enriched, WBPaper00061340
- tyra-3 (G-protein coupled receptors family 1 profile domain-containing protein): WBPaper00038234 | enriched, WBPaper00061340
- arcp-1 (ANK_REP_REGION domain-containing protein): WBPaper00058877 | enriched, WBPaper00061340; WBPaper00065841
- frpr-16 (G-protein coupled receptors family 1 profile domain-containing protein): WBPaper00061871
- egl-46 (Transcription factor egl-46): uncertain, WBPaper00045993
- flp-17 (FMRF-Like Peptide): WBPaper00024197; WBPaper00066554 | enriched, WBPaper00061340; WBPaper00065841
- pitp-1 (DDHD domain-containing protein): WBPaper00060806
- lgc-56 (Ligand-Gated ion Channel;Ligand-gated ion channel 50): WBPaper00061787 | uncertain, WBPaper00060815
- mom-4 (Mitogen-activated protein kinase kinase kinase mom-4): WBPaper00048436
- plc-1 (1-phosphatidylinositol 4,5-bisphosphate phosphodiesterase epsilon-1;Phosphoinositide phospholipase C): WBPaper00043994
- arrd-4 (Arrestin C-terminal-like domain-containing protein): WBPaper00060815 | enriched, WBPaper00061340

Genes expressed here: WBPaper00053510 (5):
sra-25, srh-7, srm-4, srsx-30, str-233

Genes expressed here: WBPaper00060123 (15):
alr-1, ceh-100, ceh-21, ceh-30, ceh-37, ceh-38, ceh-39, ceh-41, ceh-44, ceh-48, ceh-58, ceh-74, ceh-82, ceh-88, ceh-89

Genes expressed here: enriched, WBPaper00061340; WBPaper00065841 (48):
- F52D10.4 (G-protein coupled receptors family 1 profile domain-containing protein)
- dyf-19 (Fas-binding factor 1 C-terminal domain-containing protein)
- nssp-24 (Neuropeptide-Like Protein)
- dgk-5 (Diacylglycerol kinase;Putative diacylglycerol kinase K06A1.6)
- dmsr-3 (G-protein coupled receptors family 1 profile domain-containing protein)
- akt-1 (Serine/threonine-protein kinase akt-1)
- xbx-4 (DUF3719 domain-containing protein)
- guk-1 (guanylate kinase)
- nimk-1 (non-specific serine/threonine protein kinase)
- glb-18 (Globin domain-containing protein)
- T05B9.2 (Apple domain-containing protein)
- glb-7 (Globin domain-containing protein)
- nssp-67 (Neuropeptide-Like Protein)
- nlp-48 (Neuropeptide-Like Protein)
- F13B12.4 (Putative pyridoxal-phosphate dependent protein F13B12.4)
- F58H10.1 (Neuropeptide-Like Protein)
- nlp-47 (Neuropeptide-Like Protein)
- nlp-41 (Neuropeptide-Like Protein)
- nssp-34 (neuronal small secreted protein)
- odr-2 (Homolog of Odr-2 (Two);Protein quiver;Protein sleepless)
- cng-1 (Cyclic nucleotide-binding domain-containing protein)
- nssp-43 (SnoaL-like domain-containing protein)
- nlp-55 (Neuropeptide-Like Protein)
- mcp-1 (GDP-D-glucose phosphorylase 1)
- nssp-52 (Neuropeptide-Like Protein)
- exp-2 (BTB domain-containing protein)
- ssr-2 (Sperm-Specific family, class R)
- cah-5 (Putative carbonic anhydrase 5)
- Y102A11A.9 (HALZ domain-containing protein;Lebercilin domain-containing protein)
- F49H12.4 (uncharacterized protein)
- frpr-12 (G-protein coupled receptors family 1 profile domain-containing protein)
- F38E11.6 (Adenylate kinase)
- C32A9.1 (Insulin/EGF-Receptor L Domain protein)
- npr-31 (G-protein coupled receptors family 1 profile domain-containing protein)
- C43H6.6 (C-type LECtin)
- glb-21 (Globin domain-containing protein)
- F53B7.4 (Low-density lipoprotein receptor domain class A)
- rgr-1 (Mediator of RNA polymerase II transcription subunit 14)
- mbr-1 (Mblk-1-related factor 1)
- lgc-40 (Ligand-Gated ion Channel)
- nlp-59 (Neuropeptide-Like Protein)
- npr-7 (G-protein coupled receptors family 1 profile domain-containing protein)
- F46F2.5 (CDT1 domain-containing protein)
- K11H3.5 (uncharacterized protein)
- nphp-2 (ANK_REP_REGION domain-containing protein)
- F13E6.2 (Adenylate kinase isoenzyme 5)
- kvs-1 (BTB domain-containing protein)
- glb-14 (Globin domain-containing protein)

Genes expressed here: enriched, WBPaper00061340 (221):
dyf-3, R07E5.17, F18E9.1, lntl-1, C44B11.1, fmil-1, T04C12.9, glb-19, C27A2.8, F53B1.3, arl-3, glb-1, sri-47, F48E3.9, fox-1, mks-5, kcnl-2, K02E10.7, K02F2.5, W01C8.5, H10D18.5, nex-4, dsl-1, lron-3, egg-4,
Y53F4B.20, famh-161, R01E6.7, rpi-1, glam-5, npr-5, C06E2.1, jkk-1, nssp-44, Y37F4.2, bbs-1, arrd-16, C05G5.3, mks-2, unc-83, ZK54.3, dyf-18, egl-36, unc-53, C55C3.8, nphp-4, osm-1, mksr-2, F20D6.8, K06A4.2,
F59B10.2, F32D1.3, che-7, ift-81, F38B6.6, F58B4.2, T02G5.3, acc-3, F48E8.8, ift-20, che-3, cutl-26, ccep-290, T19D12.6, osm-6, tmem-17, ZK813.5, F54E4.3, F01E11.3, F46F2.3, F39H12.3, nssp-60, nlp-50, ttc-36, ifta-2,
pghm-1, T27E4.7, zig-8, ZK682.7, osm-5, mks-6, F53G12.4, Y50D4B.1, ent-3, B0207.2, gasr-8, F09F9.1, dyf-1, nlp-13, K07C11.10, snt-4, mksr-1, tmem-231, kin-1, rpi-2, T01G1.2, F26F12.8, nhr-116, nlp-14, acox-1.5,
R02E12.4, mks-3, dgk-3, daf-25, F46A8.8, ift-139, F22B5.4, aqp-12, B0034.1, nrsn-1, rip-1, C47E8.11, C39D10.5, osm-12, Y48C3A.5, R04E5.7, kin-4, F22H10.11, ZK899.7, maph-9, F47G3.1, hmg-6, wdr-60, ZK973.9, bbs-2,
nhr-258, dylt-2, F40A3.1, kvs-2, ZC404.15, F16C3.2, ZC13.2, ZK669.5, mig-39, nssp-30, T10B5.4, sre-4, nhr-214, Y15E3A.3, nssp-16, bbs-4, dhhc-11, C29H12.6, nmur-1, slc-17.1, F40A3.4, pde-1, C35E7.11, znf-474, T01D3.3,
bbs-9, tsp-3, ida-1, F11E6.10, che-13, cwp-3, flp-16, Y41C4A.17, tmem-218, T06G6.3, sphr-1, F41G3.18, egg-5, ift-74, C31H1.1, nrx-1, Y50C1A.2, dyf-6, nhr-47, sng-1, ifta-1, snt-1, F15A4.10, tpan-1, dyf-5,
R01H2.8, B0563.7, rbf-1, bath-24, T19E7.6, F20B6.4, snt-3, daf-19, F47G4.5, hsp-16.41, xbx-1, F54C1.6, C35D10.12, arl-13, rab-28, C38H2.3, mks-1, msi-1, Y38H6C.24, bbs-8, ceph-41, spig-7, che-2, srsx-18, bug-1,
egl-21, hsp-90, F16C3.3, tctn-1, nssp-33, glb-3, dyf-2, hsp-16.48, daf-10, bbs-5, ent-7, F14H8.8, tmem-107, nssp-20, ilcr-1, ntc-1, nphp-1, cwp-2, jbts-14, Y17D7B.10, amt-3

Genes expressed here: enriched, WBPaper00065841 (128):
- ador-1 (G-protein coupled receptors family 1 profile domain-containing protein)
- aex-4 (t-SNARE protein aex-4)
- apt-9 (ADP-ribosylation factor-binding protein GGA1)
- bcmo-2 (Beta,beta-carotene 9',10'-oxygenase)
- C04E6.7 (HAD family phosphatase)
- C04E6.8 (DUF4440 domain-containing protein)
- C04H5.1 (Multifunctional methyltransferase subunit TRM112-like protein)
- C08D8.7 (DUF3951 domain-containing protein)
- C13G3.1 (ELYS)
- C15C7.4 (Activin_recp domain-containing protein)
- C25F6.8 (ShKT domain-containing protein)
- C30G12.10 (ncRNA)
- C30G12.11 (ncRNA)
- C31H2.3 (uncharacterized protein)
- C36B7.3 (uncharacterized protein)
- cbn-1 (EF-hand domain-containing protein)
- clec-125 (C-type lectin domain-containing protein)
- clec-86 (C-type lectin domain-containing protein)
- col-109 (Nematode cuticle collagen N-terminal domain-containing protein)
- D2023.1 (Cytochrome b5;Cytochrome b5 heme-binding domain-containing protein;Serpentine Receptor, class T)
- daf-7 (Dauer larva development regulatory growth factor daf-7)
- dpy-8 (Nematode cuticle collagen N-terminal domain-containing protein)
- egl-47 (putative G-protein coupled receptor egl-47)
- F13B12.3 (Ion transport domain-containing protein)
- F18E9.7 (DUF148 domain-containing protein;uncharacterized protein)
- F19C6.3 (VWFC domain-containing protein)
- F20A1.4 (HMG box domain-containing protein)
- F23D12.3 (SCP domain-containing protein)
- F28H1.1 (uncharacterized protein)
- F30H5.5 (Salivary lipocalin)
- F31B12.3 (uncharacterized protein)
- F33D4.6 (DUF4794 domain-containing protein;aECM cysteine-cradle domain-containing protein)
- F35C8.5 (Cholesterol 25-hydroxylase-like protein)
- F37A4.6 (uncharacterized protein)
- F42A9.18 (ncRNA)
- F42A9.6 (G_PROTEIN_RECEP_F2_4 domain-containing protein;uncharacterized protein)
- F46B6.9 (uncharacterized protein)
- F48C5.2 (Apple domain-containing protein)
- F49C5.3 (Wsv161)
- F55D10.4 (G_PROTEIN_RECEP_F1_2 domain-containing protein)
- F56F11.1 (Neuropeptide-Like Protein)
- F59B8.1 (Daxx;SPX domain-containing protein;uncharacterized protein)
- fbxa-136 (DUF38 domain-containing protein)
- flp-4 (FMRF-Like Peptide)
- flp-6 (QQDSEVEREMM)
- frm-4 (FERM domain-containing protein)
- frpr-4 (G-protein coupled receptors family 1 profile domain-containing protein)
- frpr-9 (G-protein coupled receptors family 1 profile domain-containing protein)
- gale-1 (UDP-glucose 4-epimerase)
- glb-28 (Globin domain-containing protein)
- glb-8 (Globin domain-containing protein)
- glc-3 (Ig-like domain-containing protein)
- gpa-15 (Guanine nucleotide-binding protein alpha-15 subunit)
- grd-9 (Ground-like domain-containing protein)
- hosl-1 (Hormone-sensitive lipase)
- idpp-13 (DUF148 domain-containing protein)
- ins-14 (INSulin related)
- ins-29 (INSulin related)
- ins-35 (INSulin related)
- ist-1 (IRS-type PTB domain-containing protein)
- K04C2.7 (Polyprenol reductase)
- K07A12.8 (Ovule protein)
- K07D4.4 (Neuropeptide-Like Protein)
- K11E4.6 (G_PROTEIN_RECEP_F1_2 domain-containing protein)
- K11H12.9 (Protein kinase domain-containing protein)
- lgc-39 (Ligand-Gated ion Channel)
- linc-31 (ncRNA)
- lips-1 (Lipase)
- lips-5 (Lipase)
- lron-12 (eLRR (extracellular Leucine-Rich Repeat) ONly)
- lron-2 (Leucine-rich repeat-containing protein 15-like)
- M04C7.4 (uncharacterized protein)
- M6.4 (EB domain-containing protein)
- moc-5 (GTP 3',8-cyclase)
- nhr-115 (NR LBD domain-containing protein;Nuclear hormone receptor family member nhr-115)
- nhr-226 (Nuclear Hormone Receptor family)
- nlp-43 (Neuropeptide-Like Protein)
- nlp-67 (Neuropeptide-Like Protein)
- npr-15 (Neuropeptide receptor 15)
- npr-34 (G-protein coupled receptors family 1 profile domain-containing protein)
- npr-6 (G-protein coupled receptors family 1 profile domain-containing protein)
- nssp-14 (uncharacterized protein)
- nssp-29 (Toxin)
- nssp-46 (CaeNaCin (Caenorhabditis bacteriocin))
- nssp-77 (Neuropeptide-Like Protein)
- nssp-79 (DUF5354 domain-containing protein)
- nssp-89 (Neuropeptide-Like Protein)
- pat-9 (C2H2-type domain-containing protein;Zinc finger protein pat-9)
- pho-4 (intestinal acid PHOsphatase)
- R07A4.2 (uncharacterized protein)
- R08A2.7 (Peptidase_M16_M domain-containing protein)
- R08D7.7 (putative sugar kinase R08D7.7)
- R10H10.4 (DUF3149 domain-containing protein)
- rege-1 (Endoribonuclease rege-1)
- ser-4 (G-protein coupled receptors family 1 profile domain-containing protein)
- shk-1 (Potassium voltage-gated channel protein shk-1)
- slc-25A21 (Mitochondrial 2-oxodicarboxylate carrier)
- slcr-46.1 (SoLute Carrier family Related)
- soc-2 (Leucine-rich repeat protein soc-2)
- sprr-1 (G-protein coupled receptors family 1 profile domain-containing protein)
- sre-14 (Serpentine Receptor, class E (Epsilon))
- sre-19 (Serpentine Receptor, class E (Epsilon))
- sre-46 (Serpentine Receptor, class E (Epsilon))
- sul-2 (Sulfatase N-terminal domain-containing protein)
- swt-1 (Sugar transporter SWEET1)
- T03G11.10 (DUF19 domain-containing protein)
- T04A6.3 (uncharacterized protein)
- T11B7.2 (50S ribosomal protein L17;Ribosomal_L30_N domain-containing protein)
- T14G8.4 (Transformation transcription protein)
- T20B12.12 (ncRNA)
- T22F7.4 (DUF19 domain-containing protein)
- T25B6.4 (NR LBD domain-containing protein)
- tfbm-1 (Dimethyladenosine transferase 1, mitochondrial)
- tyra-2 (Tyramine receptor tyra-2)
- unc-31 (Calcium-dependent secretion activator)
- vem-1 (Protein vem-1)
- vglu-2 (Major facilitator superfamily (MFS) profile domain-containing protein)
- W01B6.3 (MFS domain-containing protein)
- W05G11.8 (ncRNA)
- Y37A1B.7 (Apple domain-containing protein)
- Y41G9A.6 (uncharacterized protein)
- Y48G8AR.2 (FYVE-type domain-containing protein)
- Y57G7A.1 (uncharacterized protein)
- ZC455.1 (DH domain-containing protein;LIM domain protein;RING-type domain-containing protein;UDENN domain-containing protein)
- ZC487.1 (ATP-grasp domain-containing protein)
- zchc-1A (Zinc finger C2HC domain-containing protein zchc-1A)
- ZK121.2 (R3H domain-containing protein)
- ZK757.1 (uncharacterized protein)

Identifier: WBbt:0003824
Parent terms: is a head neuron; is a BAG; is a embryonic cell; part of anterior ganglion (post)
